# GO0036310 annealing helicase activity

Organism: Homo sapiens
Source: miEAA, miRWalk GO mature

microRNAs (8):
- hsa-let-7b-5p
- hsa-miR-1-3p
- hsa-miR-146a-5p
- hsa-miR-148b-3p
- hsa-miR-26b-5p
- hsa-miR-296-3p
- hsa-miR-30a-5p
- hsa-miR-9-5p
